Cell type: T cell, Undefined, Head And Neck Squamous Cell Carcinoma
Species: Homo sapiens
Database: CellMarker 2.0
Cell Ontology: CL:0000084
Papers: PD-L2 based immune signature confers poor prognosis in HNSCC. Oncoimmunology 2021 (PMID 34377590)
Tissue: Undefined
Condition: Head And Neck Squamous Cell Carcinoma

Marker genes (4):
- CD3: experiment (PMID 34377590)
- CD8A (CD8 subunit alpha): reported as CD8; experiment (PMID 34377590)
- FOXP3 (forkhead box P3): experiment (PMID 34377590)
- PDCD1 (programmed cell death 1): reported as PD-1; experiment (PMID 34377590)
